# RFX1 (regulatory factor X1)

Organism: Homo sapiens
Source: ChEA3 tissue library, urinary
Content: genes co-expressed with the factor in samples of this tissue

Co-expressed genes (300):
MAP2K7, BICRA, FBRSL1, ADGRL1, CIC, CLASRP, SSBP4, DOT1L, REXO1, FIZ1, ERF, SAMD1, DCAF15, MED25, MLLT1, CRTC1, ARHGAP39, ATN1, BRD4, SF1, LRCH4, ZNF579, INAFM1, GIGYF1, ULK1,
ANKRD11, UBALD1, SRRT, ZNF865, JUND, DMWD, SRF, TBKBP1, DMPK, RARA, PTOV1, TMEM259, MIDN, CSNK1G2, DUSP8, CBARP, PTMS, ZBTB17, DRD4, NLGN2, EBF4, ANO8, FOXP4, SMARCA4, DYRK1B,
WIZ, ZFPM1, PCED1A, ARHGAP33, SAMD11, NCKAP5L, INPPL1, CDK11B, BTBD2, SIX5, MTA1, PPP1R12C, UNK, WHRN, SIN3B, BRSK1, AGER, CBX4, FBRS, B4GALNT4, ZNF787, RAB11B, SCX, SPPL2B, TJAP1,
MEF2B, PIAS4, ZNF414, SOX12, FGD1, PTPN23, TCF3, MBD6, PRR12, SCNN1D, CLDN15, PABPN1, CPSF1, PLEKHG2, FAM193B, TSC2, SPSB3, TMEM240, INTS15, BRAT1, HMG20B, RNF44, CTXN1, USP42, ADAMTS13,
H1-10, ZNF316, FAM171A2, SNRNP70, CC2D1A, GMEB2, AKAP8L, KMT5C, OTUD5, ATXN2L, USF2, SCAF1, NAB2, RBM10, BAHCC1, GPSM1, XAB2, YJU2B, SYMPK, DXO, HOXD11, ATXN7L2, TYK2, PPP2R3B, EHMT2,
SF3A2, SKI, EVL, MEX3D, SEMA6C, MIB2, CHERP, ISYNA1, KMT2B, FZR1, CRTC2, CTC-281F24.5, BRD3, ADM5, LRRC4B, HEXD, PACS2, ADAMTS10, RHOT2, SART1, GGA1, PCGF2, TNRC18, CEP131, TESK1,
ATG4B, CNTROB, ZNF444, RCE1, HOXC4, MAP1S, PRR36, HOXC6, ZNF580, HDAC5, ZNF653, BRF1, STRN4, MVB12A, AXIN1, CEP164, RTL5, GNL1, HOXD9, ZNF467, SYNGAP1, SCRIB, GNB3, PRRT2, RANBP3,
KDM6B, FGF17, TMEM201, CNOT3, PI4KAP2, PNKP, ZNF362, SCARF2, EGFL8, CBX8, ANKRD13B, WASH7P, ZC3H18, ZDHHC8, NELFA, SLC26A10P, TRIM28, ELL, USP20, PELP1, AHDC1, DTX3, LAG3, IRF2BP1, UCKL1,
CHTF18, ATP13A1, ARID5A, DLG4, ATAT1, HOXC5, SSBP3, ZNF517, ZBTB7A, PIP5K1C, PAK4, AC009336.19, TCEA2, FBN3, C20orf96, ACIN1, TCAP, PDCD7, RAVER1, ABHD17A, MAP3K10, FAM53B, ACAP3, SMARCD3, CAPN15,
C1orf159, PLA2G4B, FO538757.1, MXD3, MATCAP1, PCIF1, PIDD1, BGLAP, RXRB, CASKIN1, ZSCAN1, SLC22A17, CROCC, RFNG, SH2B1, RING1, TAF6L, SHC2, WASH2P, HES4, LCAT, ADAT3, HOXD4, ZSWIM4, PHF1,
AKAP17A, MBD3, NCOR2, TAF1C, P2RY11, U2AF2, HCFC1, GRAMD1A, KLC2, PRRC2A, PAX2, GPR173, PRSS50, DENND4B, CYTH2, ATG2A, CCAR2, SPINDOC, GTF2IRD1, MGRN1, RP11-231C14.4, PCBP4, GRIN3B, GDNF, HOXB5,
HIC1, SEMA4C, TMEM94, NXF1, PIANP, HOXD10, PRKD2, ST6GALNAC4P1, BRD1, ZC3H4, WNK2, GABBR1, PHF2, ZNF219, RHPN1, KAT2A, ZSCAN18, SAP25, ASXL1, DENND6B, GDI1, ZNF76, RBM14, LPAR2, SH2B2
